# PLEKHB1

Organism: Homo sapiens
Source: miEAA, NPInter mature

microRNAs (11):
hsa-miR-1827, hsa-miR-184, hsa-miR-1225-3p, hsa-miR-1915-3p, hsa-miR-484, hsa-miR-1909-3p, hsa-miR-1226-3p, hsa-miR-650, hsa-miR-3188, hsa-miR-762, hsa-miR-3121-3p
